mantle zone of r9Tr
Mus musculus, Enrichr library Allen Brain Atlas

Set type: genes expressed above or below the brain average in a brain structure
Resource: http://www.brain-map.org/

Up-regulated or higher (301):
Rgsl1 Sart1 Gpr108 Xkr9 Sh2d4a Mrpl19 Taar9 Phox2b C9ORF89 Il12rb1 Slc22a8 Nynrin Uncx Itgb1bp2 Nfatc2ip Impdh1 Cdx2 Hoxb6 Ptgfr Dusp28 Rtp1 ZNF438 Rnaseh2a Hmx1 Scarb1
Elmod2 Wif1 Gpx5 Gabra2 Wnt1 Gne P2rx3 Rnf168 Slc27a2 Zfp511 CST9L Chic2 Lig1 Hibch Polm Pcdhb2 Nxnl2 Pnpla6 Pax8 Nat9 Galnt12 Alms1 Dynlt2b C11ORF70 Hoxc4
Aass Pigz Ephx3 Chrne Nfam1 Ing1 Wee2 Poc5 ZNF559-ZNF177 Mmrn2 Pla2g12a Mab21l2 Eci2 Cited1 Krt81 Adam32 Slc34a1 Evi2a Prkd1 KIAA1919 Ccr5 Cdkl4 Ly75 Angptl2 Fam171a2
Hoxb2 Prox2 Gk2 ZNF519 Mat1a Mlxipl Npff Entpd1 Nt5dc1 Tyms Tlr7 Nat10 Glod5 Pphln1 Eaf1 Ptpn7 C9ORF173 Ubtd1 Cnfn Slc4a8 Mpp1 Spata9 Sall3 Dipk1a Ubxn7
Slc6a16 Fndc7 Rab38 Plin4 Nmu Tnfrsf12a B3galt5 Sema5b Tbc1d5 Gp2 Taf13 Kbtbd3 Higd1a Cdh3 Gas2 Lcn10 C7ORF31 SERPINA3 Klhl21 Adamdec1 Sspo Ak8 Tmem171 Cblif Tmprss5
Tas1r3 Sit1 Cenpl Slc11a2 A4galt Pam16 Dnmt3a Gpr157 Fnta Ddit4 Cd46 Ikzf1 Il21r Kcnj14 Cbx1 Wt1 Tagln2 C11ORF73 Ggn Atg16l2 Chrng Ankrd60 Iqcf5 Myc Pold3
F11 Cdkn2aip Dcaf15 Eif4b Pld5 Mcf2 Rab32 Kazald1 Tlr5 Nfe2l2 Kcna7 Timm17a Hoxc6 Bcan Pigx Angptl6 Entpd3 Txlng Slc36a4 Phkg1 Fastkd1 Cyp26b1 Hoxb5 Chrnb1 Pdlim2
Srprb Mpz Ccdc121 Adam9 Rgs10 Tc2n Rin2 Rassf4 Slc18a3 Gbx1 Dennd2c Aanat Cpvl Aspg Scube3 Engase Kl Fbxo24 Stil Nod1 Lrriq4 Zmat1 Cyp2r1 Cr1l Vars2 Thg1l
Hmgcll1 Ghrh Pfkfb1 Ccdc68 Pik3cg Bcl7b Zfp654 Or51i2 Mos Trpm2 Arsi Lsm1 Cldn17 Tnni1 Adcy10 Kat2b Tbx20 Mgam Zkscan2 Glyat Vsx2 Ikzf4 Adamts5 2510039O18Rik Lyzl6
Crlf2 Ing5 Nmral1 LOC101928991 Slco1c1 Il17d Il21 Ccdc82 Lipe Bhmt2 Slc40a1 Pnck Mrpl10 Szt2 Samd4 Il15ra Clu Ebf1 Golt1a Arpc1b Pkd1l3 Pax7 C5ORF47 Osgepl1 Zup1
Paqr3 Or6b1 Palb2 Mc4r Cd22 Ints2 Mrap2 E2f4 Morc4 Rilp Tm2d1 Gfus Troap Lsp1 Dnai2 Capg Dmrt3 Sfmbt2 Shroom2 Trim29 Gen1 Tmed6 Tsc22d4 Hoxa2 St6galnac1
F2rl2 Gna13 Wnt2b Unc93a Gsc Gldn Guca2a Chrna1 CYP4F8 Asb6 Nod2 Ca13 C16ORF54 Sv2c Fbxo46 Itgax Hjurp Nkiras2 Wdr81 Kcnip1 Zfp24 Plcd4 Adap2 Rarres1 Fbln7

Down-regulated or lower (300):
1700024G13Rik, Acad10, Acer3, Adipoq, Agr3, Ahr, Ahsa1, Aldh3a2, Alg8, Anapc4, Apba3, Api5, Apip, Arcn1, Arfgap3, Arid3b, Armcx2, Atad1, Atg13, Atp6v0d1, Atp6v1f, Rad54l, Aup1, Bank1, Banp,
Bbs4, Bbs9, Blk, Brox, Btbd6, C12ORF10, C17ORF85, C19ORF45, C2ORF72, C6ORF62, C7ORF43, Calhm2, Cbx7, Cby1, Ccdc28a, Ccnj, Cd63, Cd69, Cdc42ep2, Cdk17, Cfb, Chac2, Chaf1a, Chaf1b, Chd3,
Clp1, Cnot6l, Cnpy4, Cog2, Commd3, Comt, Cort, Cotl1, Cpa3, Cpxm2, Csnk1e, Ctdspl2, Ctns, Cybb, Cyc1, CYP3A5, CYP4F22, Dcaf1, Dcaf12, Dcaf13, Ddb2, Ddx39a, Deaf1, Dek, Dgkg,
Dhx30, Dhx8, Dnajc4, Dolpp1, Dvl1, Dync1li1, Dync2li1, Dynlrb2, Eci1, Ect2, Eef1b2, Egfl7, Eif2s1, Eif3m, Eif5a, Enox1, Epcam, Ergic1, Erp44, Esco1, Exosc7, Fam110a, Fam20b, Fbxl12, Fcgr2b,
Fermt1, Fermt2, Fkbp1a, Flad1, Flcn, Fmo1, Gabra1, Gamt, Gapvd1, Gast, Galt, Gjb4, Gps1, Gramd1a, Grn, Haus5, Hbs1l, Hcfc2, Herc1, Hey1, Hnrnpk, Hook1, Hook2, Hsd17b10, Hsd3b7,
Il4, Inca1, Inha, Iqgap1, Isca1, Ivns1abp, Katnal1, Kbtbd7, Kdm5b, KIAA1324, Klhdc4, Kmt5b, Kras, Lactb2, Lancl3, Lbh, Lect2, Lin37, Llgl2, Lrrc8d, Lrrn3, Lsm5, Macroh2a1, Madd, Bap1,
Man1a2, Map3k10, Matn4, Mau2, Mccc2, Mcfd2, Mcrip1, Mdfi, Med27, Mertk, Mettl8, Mical2, Mis12, Mlycd, Mprip, Mrps16, Mrps27, Mrps31, Mtif2, Mttp, Myl6b, Nagpa, Nck2, Ncoa3, Ndufs4,
Nectin2, Nedd8, Nlgn3, Nlk, Nme7, Npepps, Nrarp, Nucks1, Nudc, P4ha1, Pa2g4, Pank1, Pcbp4, Pdzd4, Pex3, Pigyl, Pik3ip1, Pkm, Pmm2, Pomgnt1, Pprc1, Prkrip1, Prr12, Ptges2, Ptprn2,
Pxdn, R3hdm2, Rab24, Rad9b, Rarg, Rc3h1, Rchy1, Rhbdl1, Rin1, Rnase13, Rnasek, Rnf180, Rpl11, Rpl13, Rps21, Rps3, Rtl6, Samd5, Sap30bp, Sar1a, Sdhc, Selenow, Senp2, Senp6, SERPINA1,
Setd4, Setx, Sgce, Shmt1, Slc16a13, Slc25a42, Slc38a10, Slc39a10, Snrnp70, Sox18, Spats2, Spcs1, Spred1, Ssr3, St18, St3gal4, St6gal1, St6gal2, Stat6, Stk16, Sulf2, Suz12, Syngr1, Sys1, Tagap,
Tapbpl, Tbc1d10c, Tbc1d13, Tbl1xr1, Tcp11l2, Tdrd5, Tef, Tmbim6, Tmco6, Tmed7, Tmeff2, Tmem119, Tmem132a, Tmem183a, Tmem200a, Tmem219, Tom1, Tpst1, Trafd1, Trpt1, Tsnax, Ttc5, Tubgcp5, Tusc3, Ube2a,
Ube2h, Ube2k, Unkl, Upb1, Use1, Usp3, Usp4, Utp23, Vmac, Vps26a, Vps52, Vti1b, Wdr26, Wdr48, Wdr5, Wdr74, Xpc, Zcchc9, Zfand6, Zfp207, Zfp280d, Zfp410, ZNF236, ZNF565, ZNF644
